Zcchc10
Mus musculus, miEAA, miRTarBase mature

microRNAs (3):
- mmu-miR-338-5p
- mmu-miR-381-3p
- mmu-miR-539-3p
